Organism: Homo sapiens
Source: Harmonizome dataset GeneRIF Biological Term Annotations
Set type: biological term
Association: gene-biological term associations from literature-supported statements describing functions of genes
Measurement: association by literature curation

Genes (20):
- TOP2B (DNA topoisomerase II beta)
- WT1 (WT1 transcription factor)
- ANXA1 (annexin A1)
- CDH1 (cadherin 1)
- NES (nestin)
- HSPD1 (heat shock protein family D (Hsp60) member 1)
- CD34 (CD34 molecule)
- AXIN1 (axin 1)
- CTNNB1 (catenin beta 1)
- MAP2 (microtubule associated protein 2)
- BRAF (B-Raf proto-oncogene, serine/threonine kinase)
- HSPA4 (heat shock protein family A (Hsp70) member 4)
- APOE (apolipoprotein E)
- TOP2A (DNA topoisomerase II alpha)
- SOX2 (SRY-box transcription factor 2)
- EGFR (epidermal growth factor receptor)
- TBX3 (T-box transcription factor 3)
- POU5F1 (POU class 5 homeobox 1)
- PQBP1 (polyglutamine binding protein 1)
- CYBB (cytochrome b-245 beta chain)

Gene list: neuroepithelial
